# ZNF524 (zinc finger protein 524)

Organism: Homo sapiens
Source: ChEA3 tissue library, brain
Content: genes co-expressed with the factor in samples of this tissue

Co-expressed genes (300):
CYCSP12, RP11-12A2.1, AC009263.2, RP11-1166P10.1, MAL, PAQR6, GUK1, ADAMTS8, PCOTH, APOD, TSC22D4, ELOVL1, CDC42EP1, KLK6, SHISA4, BSG, CSRP1, APLNR, TLDC2, DBNDD2, PPP1R14A, RP11-1O7.1, CTSD, FA2H, DPP7,
MAG, PLEKHB1, AL513122.2, CDC37, EFHD1, CCDC85B, COL9A2, RGCC, HHATL, RTL8C, S1PR5, RNASE1, HSPA2, HSPB8, COPE, CTSF, GSN, RPL23AP39, RAMP1, TEX12, HEPN1, CLPTM1, GAS2L1, SPATC1L, LHPP,
CST3, FAAH, MAFK, PLXNB3, PTGDS, FXYD1, APLP1, QDPR, MLF2, FBXW5, NHERF2, BOK, CRYAB, RP11-989E6.13, CTA-268H5.9, ZNF358, WBP2, DNAJC19P7, RABAC1, ARHGDIA, FBXO2, IGSF8, SEMA3B, CAPNS1, VSIR,
HDAC11, SIRT2, GPIHBP1, GPRC5B, SELENOW, CAPN3, ATP6V0E2, HAPLN2, CRAT, ADAM15, ABHD12, GJC2, RAB1B, MAP1LC3A, ADIRF, CLDN11, KRT8P44, PNPLA6, SLC5A11, SUN2, AGT, SSH3, PCSK1N, GRINA, PFKL,
TPP1, BIN1, CHADL, MT3, CCND3, TMBIM1, NR1H2, FLOT1, CNP, NDRG1, TMEM151A, FASTK, CMTM5, HTRA1, ASPHD1, TNFSF12, CENPB, EGFL7, NR1D1, KLHL21, RPL23AP96, USF2, INF2, AC145212.2, SOX10,
LY6E, AC007325.2, SNORC, BCL2L1, CLTB, HPCAL1, JOSD2, ACO2, MBOAT7, ANGPTL4, FKBP8, ADAP1, ABHD8, HLA-E, RAB4B, PRDX5, SPRYD3, CARNS1, NAPA, SEPTIN4, ATP6AP1, IPO13, GNA15, GIPC1, SQSTM1,
ARF5, ITM2C, NDRG2, ROGDI, TMEM54, ADORA1, LGI4, ENG, PNPLA2, TTYH2, RAB40C, MT1M, GRK2, GNB2, FAM107A, MT2A, CEND1, MTCH1, TMEM235, ABHD17A, RTKN, MIR1199, MAP6D1, CYP27A1, RAB11B,
S100B, KIAA1755, PLAAT3, SOX18, APOE, TMEM273, PADI2, NCLN, RNF187, YPEL3, TSC22D3, RP11-295K3.1, GJB1, NDUFV1, ARL2, RAMP3, ITPK1, ACADVL, LDHD, TRIM47, ZER1, ARRDC2, GPR37, ARF1, CDIPT,
MGLL, MAF1, BAIAP2, ST6GALNAC6, NPDC1, UBXN6, EPHX1, RNF208, SLC25A22, PLPPR2, MT1E, TMEM59L, CYP19A1, NRAP, IRF2BP1, DYNLL1P1, GSK3A, FURIN, ZCCHC24, ALDOC, SLC31A2, PTPA, COX7A1, CLDN5, TRADD,
TMEM184B, CERS2, ZBTB7B, DYSF, SNTA1, PLPP4, SPATA20, GPR37L1, AGAP3, ARHGAP23, TMEM129, RNF220, TUBB4A, ROM1, TGFBR3L, SGTA, CBR1, NUCB1, ASPDH, HSPB1, RAB5C, ELK1, NBL1, TNS2, SNCB,
SCAF1, TPPP3, TICAM1, ITPKA, PCYT2, SDC4, PPP1R1B, TOLLIP, GIT1, NDUFS7, MYRF, PPP6R1, ACADS, RNH1, ACTN4, RRAS, RRAGA, DVL1, CYC1, TUBA4A, KLHDC3, TESK1, NTSR2, RASD1, TSPO,
KIF1C, AP2A1, DYNLRB1, CXXC5, SLC22A17, PYGB, EIF4H, ARL6IP4, PFKP, MAP4, TMEM125, CLEC3B, LGI3, MT-ND3, LY6H, NFIC, PRKCSH, RNF167, CRTC1, PTGES2, NSMF, PC, FOXO4, MRFAP1, TBL3
